Compound: PD230868
Species: Homo sapiens
Database: Probes & Drugs

Targets (8):
- MAPT (microtubule associated protein tau): biochemical pActivity 4.65
- KDM4E (lysine demethylase 4E): biochemical pActivity 4.6
- KMT2A (lysine methyltransferase 2A): biochemical pActivity 4.05
- RORC (RAR related orphan receptor C): biochemical pActivity 6.12
- POLB (DNA polymerase beta): biochemical pActivity 4.0
- SKA: biochemical pActivity 5.68
- MEN1 (menin 1): biochemical pActivity 5.4
- MCL1 (MCL1 apoptosis regulator, BCL2 family member): biochemical pActivity 5.6
